chloride:proton antiporter activity
Rattus norvegicus, Gene Ontology annotations

Enables the transfer of a solute or solutes from one side of a membrane to the other according to the reaction: chloride(out) + proton(in) = chloride(in) + proton(out).

Identifier: GO:0062158
Parent terms: is a solute:inorganic anion antiporter activity; is a proton transmembrane transporter activity; is a chloride transmembrane transporter activity
Aspect: molecular function
Evidence codes: IBA biological aspect of ancestor; IEA electronic annotation

Genes annotated directly (2):
- Clcn3 (Cl-/H+ antiporter 3): enables, IEA
- Clcn7 (Cl-/H+ antiporter 7): enables, IEA; IBA
